transient neonatal diabetes mellitus 2
Saccharomyces cerevisiae S288C, Alliance of Genome Resources disease annotations

A transient neonatal diabetes mellitus that has material basis in heterozygous mutation in the ABCC8 gene on chromosome 11p15.

Identifier: DOID:0061174
Synonyms: TNDM2
Parent terms: is a autosomal dominant disease; is a transient neonatal diabetes mellitus
Evidence codes: IEA electronic annotation

Associated genes (1):
- VMR1 (putative ATP-binding cassette multidrug transporter VMR1): implicated via orthology, IEA based on ABCC8 (Hsa)
